Organism: Homo sapiens
Source: Gene Ontology annotations
Aspect: molecular function
Evidence codes: IDA direct assay; IEA electronic annotation; IMP mutant phenotype; ISS sequence or structural similarity; NAS non-traceable author statement

Genes annotated directly (6):
- CLPB: enables, IDA PMID:32573439; IMP PMID:34115842
- HSPA1A (heat shock protein family A (Hsp70) member 1A): enables, IDA PMID:23921388; IEA
- HSPA1B (heat shock protein family A (Hsp70) member 1B): enables, IDA PMID:23921388; IEA
- HSPA8 (heat shock protein family A (Hsp70) member 8): enables, IDA PMID:23921388; IEA
- NSF (N-ethylmaleimide sensitive factor, vesicle fusing ATPase): enables, ISS (part of SNARE complex disassembly)
- VPS4A (vacuolar protein sorting 4 homolog A): enables, NAS PMID:28242692; IDA PMID:36604498

Complexes and other annotated entities (1):
- AFG2A (AAA ATPase AFG2A): enables, IDA PMID:38554706

GO term: ATP-dependent protein disaggregase activity
An ATP-dependent molecular chaperone activity that mediates the solubilization of ordered protein aggregates.
Identifier: GO:0140545
Parent terms: is a ATP-dependent activity; is a protein-containing complex destabilizing activity
